SPMIP6 (Homo sapiens): relations recorded in curated interaction databases

SPMIP6 interacts with A1CF (IntAct/BioGRID) [PMID 32296183]; ACTR10 (BioGRID) [PMID 26186194]; AIRIM (IntAct/BioGRID) [PMID 32296183]; BCAS2 (IntAct/BioGRID) [PMID 32296183]; BCL6 (IntAct/BioGRID) [PMID 32296183]; CABP2 (IntAct/BioGRID) [PMID 32296183]; CATSPER1 (IntAct/BioGRID) [PMID 32296183]; CCDC57 (IntAct/BioGRID) [PMID 32296183]; CCT6B (BioGRID) [PMID 26186194]; CDR2L (IntAct/BioGRID) [PMID 32296183]; CLIC3 (IntAct/BioGRID) [PMID 32296183]; COL8A1 (IntAct/BioGRID) [PMID 32296183]; CYSRT1 (IntAct/BioGRID) [PMID 32296183]; DCTN6 (IntAct/BioGRID) [PMID 26186194, 28514442, 33961781]; HDLBP (BioGRID) [PMID 36244648]; HECTD1 (BioGRID) [PMID 26186194]; HGS (IntAct/BioGRID) [PMID 32296183]; HSF2BP (IntAct/BioGRID) [PMID 32296183]; KCTD9 (IntAct/BioGRID) [PMID 32296183]; KRTAP19-5 (IntAct/BioGRID) [PMID 32296183]; KRTAP19-6 (IntAct/BioGRID) [PMID 32296183]; KRTAP9-3 (IntAct/BioGRID) [PMID 32296183]; LONP1 (IntAct/BioGRID) [PMID 28514442, 33961781]; MEIS2 (IntAct/BioGRID) [PMID 32296183]; MMADHC (IntAct/BioGRID) [PMID 26186194, 28514442, 33961781].
SPMIP6 interacts with NAGK (BioGRID) [PMID 26186194]; NIF3L1 (IntAct/BioGRID) [PMID 26186194, 28514442, 33961781]; NOXA1 (IntAct/BioGRID) [PMID 32296183]; PIK3R3 (IntAct/BioGRID) [PMID 32296183]; PROP1 (IntAct/BioGRID) [PMID 32296183]; PSMF1 (IntAct/BioGRID) [PMID 26186194, 28514442]; RAF1 (BioGRID) [PMID 36244648]; RBPMS (IntAct/BioGRID) [PMID 25416956]; SHBG (BIND/HPRD) [PMID 15862967]; SPG21 (IntAct/BioGRID) [PMID 32296183]; TEKT4 (IntAct/BioGRID) [PMID 32296183]; TSSK3 (IntAct/BioGRID) [PMID 32296183]; UBAC1 (BioGRID) [PMID 26186194]; UBASH3A (IntAct/BioGRID) [PMID 32296183].